# mRNA splice site recognition

Organism: Bos taurus
Source: Gene Ontology annotations
Aspect: biological process
Evidence codes: IBA biological aspect of ancestor; IEA electronic annotation; ISS sequence or structural similarity

Selection of a splice site by components of the assembling spliceosome.

Genes annotated directly (5):
- CELF3 (CUGBP Elav-like family member 3): involved in, IBA
- LUC7L (LUC7 like): involved in, IEA; IBA
- LUC7L3 (LUC7 like 3 pre-mRNA splicing factor): involved in, IEA; IBA
- PUF60 (poly(U) binding splicing factor 60): involved in, IBA
- SRSF6 (serine and arginine rich splicing factor 6): involved in, IEA; ISS

Genes annotated directly: involved in, IEA (4):
SETX, NOL3, KHDC4, LUC7L2

Further genes annotated to more specific terms (8):
- Bos taurus (cattle) U1 spliceosomal RNA (ENSBTAG00000044742.2)
- Bos taurus (cattle) U1 spliceosomal RNA (ENSBTAG00000045364.2)
- Bos taurus (cattle) U1 spliceosomal RNA (ENSBTAG00000064858.1)
- ISY1 (ISY1 spliceosome associated protein)
- PSIP1 (PC4 and SFRS1 interacting protein 1)
- SNRPC (small nuclear ribonucleoprotein polypeptide C)
- SRSF1 (serine and arginine rich splicing factor 1)
- SRSF12 (serine and arginine rich splicing factor 12)

Identifier: GO:0006376
Parent terms: is a protein-RNA complex assembly; part of spliceosomal complex assembly
Child terms with annotated genes: mRNA 3'-splice site recognition (1); mRNA 5'-splice site recognition (7)
